GO term: proteasome complex
Species: Canis lupus familiaris
Database: Gene Ontology annotations
Description: A large multisubunit complex which catalyzes protein degradation, found in eukaryotes, archaea and some bacteria. In eukaryotes, this complex consists of the barrel shaped proteasome core complex and one or two associated proteins or complexes that act in regulating entry into or exit from the core.
Identifier: GO:0000502
Synonyms: proteasome
Parent terms: is a intracellular protein-containing complex; is a endopeptidase complex
Child terms with annotated genes: proteasome core complex (34); proteasome accessory complex (29); nuclear proteasome complex (1); cytosolic proteasome complex (1); spermatoproteasome complex (4)
Aspect: cellular component
Evidence codes: IBA biological aspect of ancestor; IEA electronic annotation

Genes annotated directly (2):
- A0A8I3Q3D9: part of, IBA; IEA
- ZFAND2B (zinc finger AN1-type containing 2B): colocalizes with, IEA

Genes annotated directly: part of, IEA (32):
- LOC100686569 (proteasome subunit alpha type-6-like)
- PAAF1 (proteasomal ATPase associated factor 1)
- PRICKLE1 (prickle planar cell polarity protein 1)
- PSMA2 (proteasome 20S subunit alpha 2)
- PSMA7 (proteasome 20S subunit alpha 7)
- PSMB10 (proteasome 20S subunit beta 10)
- PSMB2 (proteasome 20S subunit beta 2)
- PSMB3 (proteasome 20S subunit beta 3)
- PSMB4 (proteasome 20S subunit beta 4)
- PSMB5 (proteasome 20S subunit beta 5)
- PSMB6 (proteasome 20S subunit beta 6)
- PSMB7 (proteasome 20S subunit beta 7)
- PSMB8 (proteasome 20S subunit beta 8)
- PSMB9 (proteasome 20S subunit beta 9)
- PSMC2 (proteasome 26S subunit, ATPase 2)
- PSMC4 (proteasome 26S subunit, ATPase 4)
- PSMC5 (proteasome 26S subunit, ATPase 5)
- PSMD1 (proteasome 26S subunit, non-ATPase 1)
- PSMD10 (proteasome 26S subunit, non-ATPase 10)
- PSMD11 (proteasome 26S subunit, non-ATPase 11)
- PSMD13 (proteasome 26S subunit, non-ATPase 13)
- PSMD14 (proteasome 26S subunit, non-ATPase 14)
- PSMD2 (proteasome 26S subunit ubiquitin receptor, non-ATPase 2)
- PSMD3 (proteasome 26S subunit, non-ATPase 3)
- PSMD4 (proteasome 26S subunit ubiquitin receptor, non-ATPase 4)
- PSMD6 (proteasome 26S subunit, non-ATPase 6)
- PSMD7 (proteasome 26S subunit, non-ATPase 7)
- PSMD8 (proteasome 26S subunit, non-ATPase 8)
- SEM1 (SEM1 26S proteasome subunit)
- UBR1 (ubiquitin protein ligase E3 component n-recognin 1)
- VCP (valosin containing protein)
- ZFAND2A (zinc finger AN1-type containing 2A)

Further genes annotated to more specific terms (37):
- A0A8I3MFE6
- A0A8I3MRH1
- A0A8I3MY25
- A0A8I3NBV3
- A0A8I3NL89
- A0A8I3NLR5
- A0A8I3NQP5
- A0A8I3P4P9
- A0A8I3P6M7
- A0A8I3PDH7
- A0A8I3PJW0
- A0A8I3PTK5
- A0A8I3PX29
- A0A8I3RWS2
- A0A8I3S3W4
- A0A8I3S6T2
- ADRM1 (ADRM1 26S proteasome ubiquitin receptor)
- LOC100687152 (26S proteasome regulatory subunit 6A-like)
- LOC102152879 (proteasome subunit alpha type-1-like)
- LOC119877792 (26S proteasome regulatory subunit 10B)
- LOC119879604 (proteasome subunit alpha type-1-like)
- PSMA1 (proteasome 20S subunit alpha 1)
- PSMA3 (proteasome 20S subunit alpha 3)
- PSMA4 (proteasome 20S subunit alpha 4)
- PSMA5 (proteasome 20S subunit alpha 5)
- PSMA8 (proteasome 20S subunit alpha 8)
- PSMB1 (proteasome 20S subunit beta 1)
- PSMB11 (proteasome subunit beta 11)
- PSMC1 (proteasome 26S subunit, ATPase 1)
- PSMC3 (proteasome 26S subunit, ATPase 3)
- PSMD12 (proteasome 26S subunit, non-ATPase 12)
- PSMD9 (proteasome 26S subunit, non-ATPase 9)
- PSME1 (proteasome activator subunit 1)
- PSME2 (proteasome activator subunit 2)
- PSME3 (proteasome activator subunit 3)
- PSME4 (proteasome activator subunit 4)
- UBQLN4 (ubiquilin 4)
